GO term: DNA hairpin binding
Species: Saccharomyces cerevisiae S288C
Database: Gene Ontology annotations
Description: Binding to a DNA region containing a hairpin. A hairpin structure forms when a DNA strand folds back on itself and intrachain base pairing occurs between inverted repeat sequences.
Identifier: GO:0032448
Parent terms: is a DNA secondary structure binding
Aspect: molecular function
Evidence codes: IDA direct assay; IMP mutant phenotype

Genes annotated directly (1):
- DNA2 (bifunctional ATP-dependent DNA helicase/ssDNA endodeoxyribonuclease DNA2): enables, IDA PMID:23344960; IMP PMID:23344960
